Organism: Homo sapiens
Source: DrugCentral

Targets (5):
- HTR2B (5-hydroxytryptamine receptor 2B): pKi 6.152; gpcr
- TOP2A (DNA topoisomerase II alpha): inhibitor; mechanism of action; enzyme
- TOP1 (DNA topoisomerase I): inhibitor; mechanism of action; enzyme
- MMP2 (matrix metallopeptidase 2): pIC50 5; enzyme
- TOP2B (DNA topoisomerase II beta): inhibitor; mechanism of action; enzyme

Compound: aclarubicin
